Set: LINC00520
Species: Homo sapiens
Database: Enrichr library lncHUB lncRNA Co-Expression
Set type: genes whose expression correlates most with the named gene across public RNA-seq samples
Resource: https://amp.pharm.mssm.edu/lnchub/

Genes (100):
- ABCD1 (ATP binding cassette subfamily D member 1)
- ACOT7 (acyl-CoA thioesterase 7)
- ALX1 (ALX homeobox 1)
- ANXA5 (annexin A5)
- ARSG (arylsulfatase G)
- ATOX1 (antioxidant 1 copper chaperone)
- AVPI1 (arginine vasopressin induced 1)
- BACE2 (beta-secretase 2)
- BIN3 (bridging integrator 3)
- BIRC7 (baculoviral IAP repeat containing 7)
- C10orf90 (chromosome 10 open reading frame 90)
- CAPG (capping actin protein, gelsolin like)
- CAPN3 (calpain 3)
- CD63 (CD63 molecule)
- CDK2 (cyclin dependent kinase 2)
- CEP295NL (CEP295 N-terminal like)
- CHCHD6 (coiled-coil-helix-coiled-coil-helix domain containing 6)
- CLCN7 (Cl-/H+ antiporter 7)
- CYTH3 (cytohesin 3)
- EMP3 (epithelial membrane protein 3 (MAM blood group))
- EN2 (engrailed homeobox 2)
- ENTHD1 (ENTH domain containing 1)
- FAM167B (family with sequence similarity 167 member B)
- FAM209A (family with sequence similarity 209 member A)
- FARP2 (FERM, ARH/RhoGEF and pleckstrin domain protein 2)
- FMN1 (formin 1)
- FNTB (farnesyltransferase, CAAX box, subunit beta)
- GBA1 (glucosylceramidase beta 1)
- GLMP (glycosylated lysosomal membrane protein)
- GPR137B (G protein-coupled receptor 137B)
- GPR143 (G protein-coupled receptor 143)
- GSTO1 (glutathione S-transferase omega 1)
- GYPC (glycophorin C (Gerbich blood group))
- HPS4 (HPS4 biogenesis of lysosomal organelles complex 3 subunit 2)
- IGSF8 (immunoglobulin superfamily member 8)
- ITPKB (inositol-trisphosphate 3-kinase B)
- KCNAB2 (potassium voltage-gated channel subfamily A regulatory beta subunit 2)
- KRTAP19-1 (keratin associated protein 19-1)
- LGALS1 (galectin 1)
- LZTS1 (leucine zipper tumor suppressor 1)
- MAD1L1 (mitotic arrest deficient 1 like 1)
- MAD2L1BP (MAD2L1 binding protein)
- MC1R (melanocortin 1 receptor)
- MED15 (mediator complex subunit 15)
- MELTF (melanotransferrin)
- MFSD12 (major facilitator superfamily domain containing 12)
- MITF (melanocyte inducing transcription factor)
- MLANA (melan-A)
- MMP17 (matrix metallopeptidase 17)
- MYEF2 (myelin expression factor 2)
- OCA2 (OCA2 melanosomal transmembrane protein)
- OR2C3 (olfactory receptor family 2 subfamily C member 3)
- OR7A5 (olfactory receptor family 7 subfamily A member 5)
- OSTM1 (osteoclastogenesis associated transmembrane protein 1)
- PAEP (progestagen associated endometrial protein)
- PARVB (parvin beta)
- PIK3CD (phosphatidylinositol-4,5-bisphosphate 3-kinase catalytic subunit delta)
- PLOD3 (procollagen-lysine,2-oxoglutarate 5-dioxygenase 3)
- PMEL (premelanosome protein)
- POLR3G (RNA polymerase III subunit G)
- PPT2 (palmitoyl-protein thioesterase 2)
- PRDM7 (PR/SET domain 7)
- PSEN2 (presenilin 2)
- QPCT (glutaminyl-peptide cyclotransferase)
- RAB38 (RAB38, member RAS oncogene family)
- RANBP10 (RAN binding protein 10)
- RENBP (renin binding protein)
- RUNX3 (RUNX family transcription factor 3)
- SAMM50 (SAMM50 sorting and assembly machinery component)
- SCML4 (Scm polycomb group protein like 4)
- SLAMF9 (SLAM family member 9)
- SLC16A6 (solute carrier family 16 member 6)
- SLC24A5 (solute carrier family 24 member 5)
- SLC27A3 (solute carrier family 27 member 3)
- SLC38A8 (solute carrier family 38 member 8)
- SLC45A2 (solute carrier family 45 member 2)
- SNCA (synuclein alpha)
- SOX10 (SRY-box transcription factor 10)
- SPACA3 (sperm acrosome associated 3)
- TBC1D7 (TBC1 domain family member 7)
- TDRD3 (tudor domain containing 3)
- TEKTIP1 (tektin bundle interacting protein 1)
- TP53TG3 (TP53 target 3)
- TP53TG3B (TP53 target 3B)
- TP53TG3C (TP53 target 3C)
- TP53TG3D (TP53 target 3D)
- TP53TG3E (TP53 target 3 family member E)
- TP53TG3F (TP53 target 3 family member F)
- TRIM63 (tripartite motif containing 63)
- TRPM1 (transient receptor potential cation channel subfamily M member 1)
- TRPV2 (transient receptor potential cation channel subfamily V member 2)
- TSPAN10 (tetraspanin 10)
- TYR (tyrosinase)
- UBAP1L (ubiquitin associated protein 1 like)
- UCN2 (urocortin 2)
- VAC14 (VAC14 component of PIKFYVE complex)
- VAT1 (vesicle amine transport 1)
- VPS18 (VPS18 core subunit of CORVET and HOPS complexes)
- VPS33B (VPS33B late endosome and lysosome associated)
- WIPI1 (WD repeat domain, phosphoinositide interacting 1)
